# minus-end-directed organelle transport along microtubule (GO:0072385)

Organism: Mus musculus
Source: miEAA, GO Annotations indirect mature

microRNAs (24):
mmu-miR-29b-3p, mmu-miR-322-5p, mmu-miR-96-5p, mmu-miR-31-5p, mmu-miR-124-3p, mmu-miR-497a-5p, mmu-miR-208a-5p, mmu-miR-129-5p, mmu-miR-15b-5p, mmu-miR-181a-5p, mmu-miR-5127, mmu-miR-26a-5p, mmu-miR-149-5p, mmu-miR-195a-5p, mmu-miR-320-3p, mmu-miR-15a-5p, mmu-miR-1907, mmu-miR-1894-5p, mmu-miR-29a-3p, mmu-miR-532-3p, mmu-miR-16-5p, mmu-miR-182-5p, mmu-miR-150-5p, mmu-miR-29c-3p
